Organism: Drosophila melanogaster
Source: TargetScan Fly 7.2
Method: predicted from conserved seed matches in 3' UTRs; 8mer sites are usually the strongest, then 7mer-m8 and 7mer-A1

Predicted targets whose best site is 7mer-a1 (40):
corto, ttk, Su(H), caup, Paics, kn, CG12025, d-cup, psq, CG43078, CG3198, Rim, CG6168, Camta, Adar, zld, CG5273, CG13928, Trf4-1, CG43931, Shmt, fid, Tet, CG13743, CG31122,
ps, CG9701, Nt5c, CG1764, Reps, CG5439, fest, Gprk2, side, plum, nyo, CG17672, Rh7, Cyp6a18, bcn92

Predicted targets whose best site is 7mer-m8 (29):
- AdamTS-A (ADAM metallopeptidase with thrombospondin type 1 motif A)
- Art7 (Arginine methyltransferase 7)
- CG10077 (uncharacterized protein)
- CG10505 (uncharacterized protein)
- CG1418 (uncharacterized protein)
- CG14200 (uncharacterized protein)
- CG15642 (uncharacterized protein)
- CG1572 (uncharacterized protein)
- CG31975 (uncharacterized protein)
- CG42788 (uncharacterized protein)
- CG43110 (uncharacterized protein)
- CG4882 (uncharacterized protein)
- CG7702 (uncharacterized protein)
- CycY (Cyclin Y)
- EcR (Ecdysone receptor)
- gbb (glass bottom boat)
- insv (insensitive)
- loaf (lost and found)
- meso18E (meso18E)
- Mpc1 (Mitochondrial pyruvate carrier)
- NaCP60E (Na channel protein 60E)
- norpA (no receptor potential A)
- Phs (Phaser)
- PIG-K (Phosphatidylinositol glycan anchor biosynthesis class K)
- pum (pumilio)
- sing (singles bar)
- TkR99D (Tachykinin-like receptor at 99D)
- Wdr37 (WD repeat domain 37)
- xmas (xmas)

Predicted targets whose best site is 8mer (18):
- CG12155 (uncharacterized protein)
- CG2938 (uncharacterized protein)
- CG34377 (uncharacterized protein)
- CG8944 (uncharacterized protein)
- cwo (clockwork orange)
- Glut1 (Glucose transporter 1)
- if (inflated)
- mus302 (mutagen-sensitive 302)
- nerfin-1 (nervous fingers 1)
- NimA (Nimrod A)
- PTP-ER (Protein tyrosine phosphatase-ERK/Enhancer of Ras1)
- Sema1b (Semaphorin 1b)
- spir (spire)
- tipE (temperature-induced paralytic E)
- tow (target of wingless)
- Ubr1 (Ubr1 ubiquitin ligase)
- Unr (Upstream of N-ras)
- wde (windei)

microRNA family: miR-956-3p
